# myofilament

Organism: Homo sapiens
Source: Harmonizome dataset COMPARTMENTS Text-mining Protein Localization Evidence Scores
Set type: cellular component
Association: protein-cellular component associations from automated text-mining of biomedical literature
Measurement: association by text-mining

Any of the smallest contractile units of a myofibril (striated muscle fiber). (Gene Ontology, GO_0036379)

Genes (79):
TNNT2 TNNI3 TPM1 MB FABP3 NPPB CTNS CRP TNNT3 PYGB PYGL PYGM LCN2 ITGA2B IKZF3 PAPPA DNAH8 TCF15 GOT2 GDF15 CST3 TPM2 TNNI2 TNNC1 CALM3
CALM2 CALM1 LGALS3 PIK3C2A ADM ALB C1QTNF3 RCAN3 DHX40 ENHO TNNI1 MYOM2 MYL3 C16orf82 PKNOX1 LCN8 CD40LG NEBL MYOM3 TNN MGAM GOT1 INTU LGALS2 IL18
CSRP2 GATA4 QRSL1 SDSL FRG1 RCAN2 TEAD1 PVALB MYL2 CAPZB CA3 AMH IL33R MPO CALD1 HAVCR1 PDCD1 APOBEC2 GSN CHEK2 PCM1 NEB CCR1 NPPA PLAG1
ACVR2B BET1 LXN TRIM32
